Relations of Homo sapiens AGAP4 in MSigDB transcription factor motif sets, through Pathway Commons

AGAP4 has its expression controlled by PAX4.